Gene set: Increased Skeletal Muscle Glycogen Level MP:0010401
Species: Mus musculus
Database: Enrichr library MGI Mammalian Phenotype Level 4 2024
Set type: genes associated with a phenotype
Resource: http://www.informatics.jax.org/

Genes (13):
Acacb, Agl, Ckm, Cthrc1, Gaa, Gbe1, Gyg1, H6pd, Lmod3, Mir92b, Pfkm, Phka1, Pygm
